pontocerebellar hypoplasia type 2A
Homo sapiens, GenCC gene-disease validity submissions

Identifier: MONDO:0010190

Genes (1):
- TSEN54 (tRNA splicing endonuclease subunit 54): strong (autosomal recessive, PanelApp Australia) PMID:18711368 PMID:20952379
